Compound: CYCLANDELATE
Species: Homo sapiens
Database: Probes & Drugs

Targets (5):
- CACNA2D1 (calcium voltage-gated channel auxiliary subunit alpha2delta 1): inhibitor
- ABCB11 (ATP binding cassette subfamily B member 11): biochemical pActivity 4.82
- LMNA (lamin A/C): biochemical pActivity 4.65
- FTL (ferritin light chain): biochemical pActivity 4.55
- NR1I2 (nuclear receptor subfamily 1 group I member 2): biochemical pActivity 5.28
